# basement

Organism: Homo sapiens
Source: Harmonizome dataset GeneRIF Biological Term Annotations
Set type: biological term
Association: gene-biological term associations from literature-supported statements describing functions of genes
Measurement: association by literature curation

Genes (103):
HPSE, RUNX1, COL4A5, ITGA3, PTGS2, KCNK5, VEGFA, COL4A6, ITGA2, ETV5, LMX1B, TGFBI, AKT2, ANGPT2, COL4A2, MIR21, HLA-DRB1, MMP14, CD44, CCL2, COL17A1, COL4A1, P3H2, MUC6, BSND,
CXCL12, ITGB1, LAMA3, SELL, SMOC1, MKI67, MATN2, HAVCR1, CLASP1, SNAI1, ITGA1, SLC4A1, TP63, FREM1, FCGR2B, DPP4, LAMC1, MMP2, PLAU, CDKN2A, NPHS1, TACR1, PRELP, CXCR4, LAMA2,
INHBA, COL4A3, NID2, HPN, LAMB3, CELA1, COL18A1, PXN, EGFR, ILK, TIMP2, FBLN1, JUND, PIK3CG, CTSS, LAMC3, BSG, DAG1, MT2A, APOE, ECM1, HSPG2, COL15A1, TNFSF13, HGF,
FBLN5, TGFB1, TNFSF13B, SPARC, MMP9, CD151, LAMC2, LAMB2, PTK2, HIF1A, COL4A4, LAMA1, SYK, LAMA5, NDST1, MMP12, TGFBR3, COL7A1, MCAM, CYP1A1, AQP1, PLG, CLASP2, CDH2, COL6A5,
ITGA6, DAB2, NID1
